Relations of Homo sapiens HNMT in curated interaction databases, through Pathway Commons

HNMT interacts with CAMK2D (IntAct/BioGRID) [PMID 21988832]; CFTR (IntAct) [PMID 35156780]; CLK1 (BioGRID) [PMID 26167880]; DSP (BioGRID) [PMID 22939629]; F2 (BIND) [PMID 2583108]; HNF1A (BIND) [PMID 14988562]; HNF4A (BIND) [PMID 14988562]; ONECUT1 (BIND) [PMID 14988562]; PARVA (BioGRID) [PMID 35831314]; POT1 (IntAct/BioGRID) [PMID 21044950]; TERF1 (IntAct/BioGRID) [PMID 21044950]; TINF2 (IntAct/BioGRID) [PMID 21044950]; TRMT6 (BioGRID) [PMID 35831314]; ZRANB1 (BioGRID) [PMID 35944360].